Organism: Homo sapiens
Source: Enrichr library Rare Diseases AutoRIF Gene Lists
Set type: genes associated with a disease
Resource: https://amp.pharm.mssm.edu/geneshot/

Genes (64):
- A2M (alpha-2-macroglobulin)
- ALK (ALK receptor tyrosine kinase)
- AMT (aminomethyltransferase)
- APC (APC regulator of Wnt signaling pathway)
- BAD (BCL2 associated agonist of cell death)
- BRAF (B-Raf proto-oncogene, serine/threonine kinase)
- BRCA1 (BRCA1 DNA repair associated)
- BRCA2 (BRCA2 DNA repair associated)
- CD2 (CD2 molecule)
- CD34 (CD34 molecule)
- CD99 (CD99 molecule (Xg blood group))
- CPM (carboxypeptidase M)
- CTNNB1 (catenin beta 1)
- DICER1 (dicer 1, ribonuclease III)
- DROSHA (drosha ribonuclease III)
- EFS (embryonal Fyn-associated substrate)
- EGFR (epidermal growth factor receptor)
- ETV6 (ETS variant transcription factor 6)
- FGF10 (fibroblast growth factor 10)
- FGF9 (fibroblast growth factor 9)
- FGFR2 (fibroblast growth factor receptor 2)
- FGFR4 (fibroblast growth factor receptor 4)
- FH (fumarate hydratase)
- HCCS (holocytochrome c synthase)
- HDC (histidine decarboxylase)
- HP (haptoglobin)
- IGF1R (insulin like growth factor 1 receptor)
- IGF2 (insulin like growth factor 2)
- IRF4 (interferon regulatory factor 4)
- KIT (KIT proto-oncogene, receptor tyrosine kinase)
- KRAS (KRas proto-oncogene, GTPase)
- MAL (mal, T cell differentiation protein (MAL blood group))
- MBP (myelin basic protein)
- MDM2 (MDM2 proto-oncogene)
- MKI67 (marker of proliferation Ki-67)
- MSN (moesin)
- MTOR (mechanistic target of rapamycin kinase)
- MYC (MYC proto-oncogene, bHLH transcription factor)
- MYCN (MYCN proto-oncogene, bHLH transcription factor)
- MYOD1 (myogenic differentiation 1)
- NF1 (neurofibromin 1)
- NRAS (NRAS proto-oncogene, GTPase)
- NTRK3 (neurotrophic receptor tyrosine kinase 3)
- PAX5 (paired box 5)
- PKD2 (polycystin 2, transient receptor potential cation channel)
- PKHD1 (PKHD1 ciliary IPT domain containing fibrocystin/polyductin)
- POLE (DNA polymerase epsilon, catalytic subunit)
- POR (cytochrome p450 oxidoreductase)
- PRPF31 (pre-mRNA processing factor 31)
- PTEN (phosphatase and tensin homolog)
- RAN (RAN, member RAS oncogene family)
- SHH (sonic hedgehog signaling molecule)
- SMARCB1 (SWI/SNF related BAF chromatin remodeling complex subunit B1)
- SOS1 (SOS Ras/Rac guanine nucleotide exchange factor 1)
- SS18 (SS18 subunit of BAF chromatin remodeling complex)
- STRAP (serine/threonine kinase receptor associated protein)
- TARBP2 (TARBP2 subunit of RISC loading complex)
- TDG (thymine DNA glycosylase)
- TP53 (tumor protein p53)
- TP63 (tumor protein p63)
- VIP (vasoactive intestinal peptide)
- WT1 (WT1 transcription factor)
- XPO5 (exportin 5)
- YY1 (YY1 transcription factor)

Gene set: Pleuropulmonary blastoma
